TRPS1
Homo sapiens, Harmonizome dataset Pathway Commons Protein-Protein Interactions

trichorhinophalangeal syndrome I. This gene encodes a transcription factor that represses GATA-regulated genes and binds to a dynein light chain protein. Binding of the encoded protein to the dynein light chain protein affects binding to GATA consensus sequences and suppresses its transcriptional activity. Defects in this gene are a cause of tricho-rhino-phalangeal syndrome (TRPS) types I-III. [provided by RefSeq, Jul 2008] (NCBI Entrez Gene Database, 7227)

Link: http://www.ncbi.nlm.nih.gov/gene/7227
Set type: interacting protein
Association: protein-protein associations from low-throughput or high-throughput protein-protein interaction data
Measurement: association by data aggregation

Genes (123):
- AGGF1 (angiogenic factor with G-patch and FHA domains 1)
- AHCY (adenosylhomocysteinase)
- ALMS1 (ALMS1 centrosome and basal body associated protein)
- AMBRA1 (autophagy and beclin 1 regulator 1)
- ANAPC1 (anaphase promoting complex subunit 1)
- ARB2A (ARB2 cotranscriptional regulator A)
- ARHGEF12 (Rho guanine nucleotide exchange factor 12)
- BACH1 (BTB domain and CNC homolog 1)
- CCP110 (centriolar coiled-coil protein 110)
- CEP97 (centrosomal protein 97)
- CIZ1 (CDKN1A interacting zinc finger protein 1)
- CNOT11 (CCR4-NOT transcription complex subunit 11)
- CNOT12 (CCR4-NOT transcription complex subunit 12)
- CNOT2 (CCR4-NOT transcription complex subunit 2)
- CNOT3 (CCR4-NOT transcription complex subunit 3)
- CREB3L2 (cAMP responsive element binding protein 3 like 2)
- CTTNBP2NL (CTTNBP2 N-terminal like)
- DCAF7 (DDB1 and CUL4 associated factor 7)
- DEFA1 (defensin alpha 1)
- DOHH (deoxyhypusine hydroxylase)
- DYNC1H1 (dynein cytoplasmic 1 heavy chain 1)
- DYNC1I2 (dynein cytoplasmic 1 intermediate chain 2)
- DYNC1LI1 (dynein cytoplasmic 1 light intermediate chain 1)
- DYNC1LI2 (dynein cytoplasmic 1 light intermediate chain 2)
- DYNC2I1 (dynein 2 intermediate chain 1)
- DYNC2I2 (dynein 2 intermediate chain 2)
- DYNLL1 (dynein light chain LC8-type 1)
- DYNLL2 (dynein light chain LC8-type 2)
- DYNLRB1 (dynein light chain roadblock-type 1)
- EIF3A (eukaryotic translation initiation factor 3 subunit A)
- EIF3B (eukaryotic translation initiation factor 3 subunit B)
- EIF3C (eukaryotic translation initiation factor 3 subunit C)
- EIF3D (eukaryotic translation initiation factor 3 subunit D)
- EIF3E (eukaryotic translation initiation factor 3 subunit E)
- EIF3F (eukaryotic translation initiation factor 3 subunit F)
- EIF3K (eukaryotic translation initiation factor 3 subunit K)
- EIF3L (eukaryotic translation initiation factor 3 subunit L)
- EIF3M (eukaryotic translation initiation factor 3 subunit M)
- EML3 (EMAP like 3)
- EPPK1 (epiplakin 1)
- FAM222A (family with sequence similarity 222 member A)
- FAM222B (family with sequence similarity 222 member B)
- FBXO30 (F-box protein 30)
- FBXO38 (F-box protein 38)
- FKBP4 (FKBP prolyl isomerase 4)
- FLAD1 (flavin adenine dinucleotide synthetase 1)
- FOXC1 (forkhead box C1)
- GAK (cyclin G associated kinase)
- GLCCI1 (glucocorticoid induced 1)
- GOLGA1 (golgin A1)
- GPHN (gephyrin)
- HDAC2 (histone deacetylase 2)
- HERC2 (HECT and RLD domain containing E3 ubiquitin protein ligase 2)
- HMMR (hyaluronan mediated motility receptor)
- HNF4A (hepatocyte nuclear factor 4 alpha)
- IFFO2 (intermediate filament family orphan 2)
- KANK1 (KN motif and ankyrin repeat domains 1)
- KANK2 (KN motif and ankyrin repeat domains 2)
- KDM1A (lysine demethylase 1A)
- KNSTRN (kinetochore localized astrin (SPAG5) binding protein)
- KPNB1 (karyopherin subunit beta 1)
- LIMD1 (LIM domain containing 1)
- LTF (lactotransferrin)
- MASTL (microtubule associated serine/threonine kinase like)
- MCL1 (MCL1 apoptosis regulator, BCL2 family member)
- MOB4 (MOB family member 4, phocein)
- MORC3 (MORC family CW-type zinc finger 3)
- MPO (myeloperoxidase)
- MSH2 (mutS homolog 2)
- MTPAP (mitochondrial poly(A) polymerase)
- NEK9 (NIMA related kinase 9)
- NFAT5 (nuclear factor of activated T cells 5)
- NFU1 (NFU1 iron-sulfur cluster scaffold)
- NLK (nemo like kinase)
- OBI1 (ORC ubiquitin ligase 1)
- OSBPL3 (oxysterol binding protein like 3)
- OSBPL6 (oxysterol binding protein like 6)
- PARP4 (poly(ADP-ribose) polymerase family member 4)
- PASK (PAS domain containing serine/threonine kinase)
- PDCD10 (programmed cell death 10)
- PIGR (polymeric immunoglobulin receptor)
- PIP (prolactin induced protein)
- PKM (pyruvate kinase M1/2)
- POLE (DNA polymerase epsilon, catalytic subunit)
- POLE3 (DNA polymerase epsilon 3, accessory subunit)
- POLE4 (DNA polymerase epsilon 4, accessory subunit)
- PPP2CA (protein phosphatase 2 catalytic subunit alpha)
- PPP2CB (protein phosphatase 2 catalytic subunit beta)
- PPP2R1A (protein phosphatase 2 scaffold subunit Aalpha)
- PRKAR2A (protein kinase cAMP-dependent type II regulatory subunit alpha)
- PUM2 (pumilio RNA binding family member 2)
- RANBP2 (RAN binding protein 2)
- RANGAP1 (Ran GTPase activating protein 1)
- RCOR1 (REST corepressor 1)
- RCOR3 (REST corepressor 3)
- RNF4 (ring finger protein 4)
- SACK1D (scaffolding CK1 anchoring protein D)
- SARS1 (seryl-tRNA synthetase 1)
- SHANK2 (SH3 and multiple ankyrin repeat domains 2)
- SKI (SKI proto-oncogene)
- SKP1 (S-phase kinase associated protein 1)
- SMAD4 (SMAD family member 4)
- SPAG5 (sperm associated antigen 5)
- STK25 (serine/threonine kinase 25)
- STRIP1 (striatin interacting protein 1)
- STRN (striatin)
- STRN3 (striatin 3)
- STRN4 (striatin 4)
- SUMO1 (small ubiquitin like modifier 1)
- TLE3 (TLE family member 3, transcriptional corepressor)
- TLK1 (tousled like kinase 1)
- TLK2 (tousled like kinase 2)
- TP53BP1 (tumor protein p53 binding protein 1)
- UBAP2L (ubiquitin associated protein 2 like)
- UBE2I (ubiquitin conjugating enzyme E2 I)
- UBR4 (ubiquitin protein ligase E3 component n-recognin 4)
- VBP1 (VHL binding protein 1)
- WDCP (WD repeat and coiled coil containing)
- ZMYM2 (zinc finger MYM-type containing 2)
- ZMYM3 (zinc finger MYM-type containing 3)
- ZMYM4 (zinc finger MYM-type containing 4)
- ZNF609 (zinc finger protein 609)
- ZNRD2 (zinc ribbon domain containing 2)
